# postsynaptic intermediate filament cytoskeleton

Organism: Danio rerio
Source: Gene Ontology annotations
Aspect: cellular component
Evidence codes: IBA biological aspect of ancestor

The intermediate filament cytoskeleton that is part of a postsynapse.

Genes annotated directly: is active in, IBA (6):
- neff2 (neuronal intermediate filament family member 2)
- nefmb (neurofilament medium chain b)
- inaa (internexin neuronal intermediate filament protein, alpha a)
- inab (internexin neuronal intermediate filament protein, alpha b)
- nefma (neurofilament medium chain a)
- nefla (neurofilament light chain a)

Identifier: GO:0099160
Parent terms: is a intermediate filament cytoskeleton; is a postsynaptic cytoskeleton
